# TG(18:0/22:5(7Z,10Z,13Z,16Z,19Z)/22:5(4Z,7Z,10Z,13Z,16Z))

Organism: Homo sapiens
Source: Harmonizome dataset HMDB Metabolites of Enzymes
Set type: metabolite
Association: protein-metabolite associations by manual literature curation
Measurement: association by literature curation

Genes (34):
MTTP, PNLIPRP2, APOC3, LIPC, LPL, PNPLA3, DGAT2, PNPLA4, CPT1A, LIPA, APOA4, APOE, CEL, PNLIP, MOGAT3, LIPG, SLC27A1, CPT1B, CD36, APOB, APOA5, DGAT1, CETP, MGLL, PLB1,
LIPF, PNLIPRP1, MOGAT1, MOGAT2, APOA1, CES1, P4HB, CPT2, LIPE

Link: http://www.hmdb.ca/metabolites/HMDB45416
